# GOBP_REGULATION_OF_GLYCOGEN_METABOLIC_PROCESS

Organism: Mus musculus
Source: MSigDB 2026.2.Mm, GO biological process

regulation of glycogen metabolic process

Members (44):
Mir1a-2, Cd36, Gck, Phkg2, Ppp1r3e, Sorbs1, Ins2, Gsk3b, Pomc, Ppp1r3d, Gfpt1, Ppp1ca, Irs1, Grb10, Pask, Phkb, Esrrb, Igf1, Enpp1, Inpp5k, Ppp1r3a, Pth, Ppp1r3c, Akt1, Akt2,
Insr, Irs2, Phka1, C1qtnf2, Khk, Epm2aip1, Prkag3, Ppp1r3g, Igf2, Ppp1cb, Dyrk2, Mir1a-1, Ppp1r3f, Adcy10, Ins1, Hmgb1, Adra1b, Ppp1r3b, Mtor

Exact source: GO:0070873
